# HSFX1 (heat shock transcription factor family, X-linked 1)

Organism: Homo sapiens
Source: ChEA3 tissue library, adipose
Content: genes co-expressed with the factor in samples of this tissue

Co-expressed genes (300):
SMC1B, RP11-1212A22.7, RP11-526D8.7, ZNF705G, TM6SF2, RP11-49C9.2, RP11-719K4.7, RP11-160C18.2, LURAP1, RP11-162O14.1, RP11-162O14.2, FKBP6, DYDC2, BRME1, DRD4, PVRIG2P, IKBKGP1, RHOXF2, URAHP, HCN3, RIMKLA, FDPSP7, ZNF575, DEPDC4, PPT2-EGFL8,
RP11-496H1.1, CASTOR2, SEPTIN14, TLE6, RPL39P3, TPTE2P1, BCRP3, AC105052.1, RNF112, ZNF559-ZNF177, SNURF, MED30, TM4SF20, UPF3AP2, LCNL1, RP11-680H20.1, DOC2A, RP11-1212A22.4, ZDHHC11, LLNLF-173C4.1, MUC20P1, MTHFSD, RP4-800G7.2, NBPF20, GGACT,
ZNF112, GGT1, GPR107, C1orf35, ASPRV1, THNSL1, ZNF404, ATF6B, LRRC37A17P, C3orf18, SLC45A1, PIWIL4, VPS33B, FAM156A, GUCA1B, CTC-559E9.12, STAC, PIP4K2B, TMEM79, BMS1P9, LEMD2, NBPF8, PIAS3, ARHGAP1, FIGNL1,
ZNF517, TTC27, ZNF862, OCIAD2, C22orf23, MBTPS1, C20orf96, PSG6, CTA-963H5.5, UBQLN2, SLC12A4, RP11-75L1.2, AC073415.2, AP2B1, CSNK1D, TIMP2, ADAM11, SMIM11, LASP1, APBB3, KRTAP5-9, TMEM8B, RP11-5N11.1, TSPAN9, FAM168B,
AQP7P1, NLGN2, RP4-657E11.10, RP11-417N10.3, GPAT4, PHF13, ISY1-RAB43, CYTH3, SMPD4, RPL9P29, NPR2, BBS1, TRBJ2-6, TMEM214, AGPAT1, GPHRB, EXOC3, PEAR1, FAM185A, RP11-213G2.3, MAGED2, SLC5A8, GNB1, CBLN3, RP11-598P20.5,
GANAB, NDST1, CTD-3199J23.6, MAP2K5, RP4-740C4.5, PYGO2, CTDSP2, SLC39A7, AC016909.2, TNPO2, USP21, GNA12, CHTF8, TRIM3, CAPN11, CUEDC1, TBC1D25, AC068134.10, C6orf89, POFUT2, BAG6, TMEM184B, GDI1, INPPL1, MYO16,
RP1-177A13.1, CD99L2, SRP68, SYNGR1, CUL7, SSR4P1, CPNE1, DVL3, DAP, GOLGA6L3P, TSPYL4, PNMA6A, AC006449.1, AC006449.2, ZNF76, CROT, VARS2, TEAD3, C15orf62, ZCCHC24, PKMP3, AC007326.1, USP6, TTC31, BTF3L4P2,
RTL8B, RP11-68L18.2, ZMYM3, SUPT5H, HDAC7, NFE2L1, NAGLU, CFAP184, CALML6, MKS1, RADIL, SLC16A5, EIF2AK1, ADAMTS13, TSC22D1, RERGL, YIPF3, HMGB3P24, FAM234A, ZNF319, RP11-74M13.4, ANO7L1, FKBP1B, MTMR11, SLC4A11,
RXRB, RING1, AP3M2, SEC24C, GLYR1, INHA, UBE2H, C4orf33, TCAF1, SRRT, C8orf58, SH2B1, MBD1, OR13E1P, RAB41, PIGS, PTMS, WDR54, MAN2B2, HNRNPA1P66, RP11-730A19.9, WDTC1, UNC119B, ZNG1F, VPS39,
MAPK11, MED24, RUSC1, ADD1, TOB2, PRKCSH, SLC41A3, LDOC1, RRAGA, C6orf136, SLC16A13, DSTN, INTS15, PLCD3, BMP1, DCST2, ATP5PBP5, GNL1, KDELR2, EXOC7, SF3B4, ARMCX3, USP39, TAF6, DCTN1,
PPIL2, MTSS2, ADARB1, ATAT1, CCDC154, RP11-686D22.3, PCDHGC3, SLCO1C1, RP11-426L16.10, CHST14, DRC10, AOX3P, POU5F1P3, SORBS3, MYPOP, ZDHHC7, MEN1, PFN2, LRP10, EFEMP2, CYCSP28, C2orf66, UBTF, PPM1H, HNRNPA0,
ZNF132, CTF1, ACD, AJUBA, SLC44A2, PIGG, ARSA, RBM22, ADRA1B, PUS3, KDELR1, CPSF1, MARVELD1, STAU1, NPRL3, SLC35A4, CHST10, CTTN, ARMC12, PBXIP1, TPD52L2, NAPEPLD, C11orf68, DAGLB, RP11-388K12.3
